Organism: Homo sapiens
Source: Harmonizome dataset HPO Gene-Disease Associations
Set type: phenotype
Association: gene-phenotype associations by mapping disease genes to disease phenotypes
Measurement: association by data aggregation

Genes (24):
ALDOB ATP7B CASR CLCN5 COA5 COX10 COX14 COX20 COX6B1 EHHADH FASTKD2 FGF23 HRAS INPPL1 KRAS NHERF1 OCRL PET100 PHEX PTH1R SLC2A2 SLC34A1 SLC34A3 TACO1

Set: abnormal urine phosphate concentration
An abnormal phosphate concentration in the urine. (Human Phenotype Ontology, HP_0012599)
Link: http://compbio.charite.de/hpoweb/showterm?id=HP:0012599
